Organism: Homo sapiens
Source: Harmonizome dataset CTD Gene-Chemical Interactions
Set type: chemical
Association: gene-chemical associations by manual literature curation
Measurement: association by literature curation

Genes (9):
HIF1A, IL13, IL4, IL5, MAPK8, MAPK9, MMP2, MMP9, VEGFA

Gene list: N-Acetylcysteinamide
Link: http://ctdbase.org/detail.go?type=chem&acc=C487056
